WAY-349848
Homo sapiens, Probes & Drugs

Targets (5):
- KMT2A (lysine methyltransferase 2A): biochemical pActivity 5.5
- MEN1 (menin 1): biochemical pActivity 5.5
- LMNA (lamin A/C): biochemical pActivity 4.6
- RORC (RAR related orphan receptor C): biochemical pActivity 5.25
- ALDH1A1 (aldehyde dehydrogenase 1 family member A1): biochemical pActivity 4.4
